intellectual disability, autosomal dominant 11
Homo sapiens, GenCC gene-disease validity submissions

Identifier: MONDO:0013658

Genes (1):
- EPB41L1 (erythrocyte membrane protein band 4.1 like 1): limited (autosomal dominant, G2P) PMID:21376300; limited (autosomal dominant, PanelApp Australia) PMID:21376300 PMID:25961944
